# INSM2 (INSM transcriptional repressor 2)

Organism: Homo sapiens
Source: ChIP-Atlas target genes
Method: ChIP-seq peaks within 1 kb of the transcription start site, averaged over public experiments; at most 1,000 genes are listed

Genes ranked by mean peak score (1000):
RPS3A, GBA1, MRPL45, WDR26, STAT6, SIRT4, CHEK1, RCAN1, H4C8, ARAF, TNFRSF10B, LRP6, BRWD1, YAP1, HNRNPA1, CBX5, LAMP1, CLK4, LIAT1, MYL12A, CCN1, AXL, IFTAP, CREM, PAXBP1,
PPP5D1P, CALM3, POLR2J3, TEX19, NDUFS7, BACH1, ITGB3BP, EFCAB7, VIM, ZNF608, NUF2, CFAP298-TCP10L, CFAP298, DDX5, STX16, AJUBA, TMED1, CASC3, CD2BP2, MAP3K13, ATAD2, OBSL1, INHA, UBC, ZNF169,
RPL27, CLTC, CGA, REXO4, RAB11B, NDUFS3, KBTBD4, TLE4, MYL12B, IL17F, CAMKK1, RBL1, GIPC1, LY6K, GPR137, HOXB13, GINS1, CPN2, OTULINL, SF3A3, TRMO, HNRNPH2, TRAM1, TAF15, NME1-NME2,
NME1, SETD1A, CYP4F11, RARA, SFSWAP, ZNF790, WASHC2A, ZNF829, ZNF568, PAFAH2, HMGB2, TRIP4, EIF3F, RBM42, ASXL1, USP30, MYPN, HES1, ITFG2, OSBP, GABARAP, GABPB2, SFR1, SMG7, RPS7,
NR2F1, SUPT7L, SLC4A1AP, H4C15, H4C14, HAGH, FAHD1, TMEM222, TCF19, DUSP6, CCHCR1, ARHGAP28, DDX41, HEXA, COQ8B, AP2M1, SETDB2, CAB39L, MTF2, GCAT, UBE2Q1, ZNF165, SLC35E2B, ECE1, CCT2,
STK40, MAGOHB, UFSP2, HSPE1-MOB4, HSPE1, HSPD1, ZNF226, COP1, CCNI, ZNF440, NUP155, ZMPSTE24, WHR1, DXO, TCF3, CREB5, H4C3, SPAG9, AVPI1, NOP16, HIGD2A, CEP162, ZNF527, PIK3R3, ZNF567,
WASF2, ZNF335, VPS33A, PACSIN2, CCDC59, MRPL4, TMEM248, STX4, AGTPBP1, BRPF1, TMEM259, TBL3, DR1, ARFGEF2, PDE12, EIF1AD, BANF1, SLC25A53, RNF220, DMAP1, PPIP5K2, GIN1, ZNF529, SMG8, HAUS5,
TBC1D9, ZNF408, ARHGAP1, AP1G1, ZNF140, WDR36, NOL8, CENPP, CHRNA9, ZMYM6, POLR3B, LSR, AURKAIP1, KDM5C, ING4, DISC1, HEXIM1, NOC4L, DDX51, PEX3, ADAT2, ABHD2, ZNF383, GOLGA3, WASHC2C,
GTF3C5, MED23, ARHGEF1, DCP1A, ITPRIP, CELSR3, TRDMT1, KDM5A, CCDC77, ZKSCAN2, TRIP6, SOX8, LMF1, FZD1, POGLUT3, KAZN, COMMD4, AP3S2, HDAC7, CDK5RAP1, KCNMA1, ZNF292, RABGAP1L, CHD4, NDUFB6,
ZNF571, ZNF540, ERBB3, STX18, SEMA6A, GPHN, FRA10AC1, CCN2, HOXB3, SNPH, CALM2, MAZ, KPNB1, MRPS31, GTF2H4, DRG2, ZNF470, UCHL5, RO60, CATSPERG, CFAP20, STRN3, STAT3, AP4S1, SELENOH,
NICN1, ZNF382, SYNJ1, ETV4, APOLD1, LRRC59, EXD1, CHP1, ALG10B, ANP32E, ZNF461, SYNCRIP, CZIB, CDC7, CACYBP, ATAD3A, UROS, LRFN3, HMBS, BCCIP, RPS29, SLC24A1, RPS26, RNPS1, INTS14,
LOC112694756, LTN1, ISCA1, TSFM, RBBP5, PRKAR1A, INTS12, GSTCD, DYNC2I2, UTP3, ZCCHC24, TSHZ2, SMARCA2, GTF2H2C_2, GTF2H2, DNAJB12, COX16, TSC1, HNRNPA0, GFI1B, C17orf75, SYTL2, PRKCI, PAPLN, DSTYK,
ANAPC5, MEGF10, CCAR2, TUT1, CSTF2T, SCYL3, MDC1, PNO1, WWC2, USPL1, SLC12A5, KRT18, HMGB1, ALDOA, CACHD1, SSBP1, ILF3, SMAP2, ISG20, SRFBP1, MICOS10-NBL1, MICOS10, USP9X, MAN2C1, IRF9,
ZBTB45, PKM, JMJD1C, GTPBP3, DDX3X, TMEM87A, IGF2BP3, GANC, SPDYE14, SPDYE10, FLVCR2, CCDC97, TTC21B, MNMIP1, BMS1, TOMM40, ATG101, TRAPPC9, PHIP, ADPRS, NUCKS1, EIF2D, NCAPH2, MEMO1, LMF2,
FEZ1, SPSB1, RPL37, MRPL27, EME1, ADPGK, GABARAPL1, RAD51AP1, PCID2, LGALS8, CUL4A, FERRY3, PCBP2, CABIN1, WDR74, RMND1, NEURL2, HMGA2, EXO1, CTSA, DCPH1, ANK1, VTA1, NMBR, KCTD9,
GPR85, FNTB, CDCA2, ATP5MC2, ZFP30, RFFL, TIPRL, GPAM, FOXB1, TGFB3, KMT2D, AAR2, SMARCD2, SLC35A1, IPO4, HPS5, GTF2H1, ERAP1, RFC1, KCTD5, IFNAR1, MYO3A, CSDE1, KIAA0319, NDUFB7,
MZF1, CNTROB, ZSCAN30, SLMAP, SKA2, SECISBP2L, PRR11, EIF2S3, ZZEF1, ZNF566, TRMT2A, RANBP1, KRT75, GTF2H2C, CYB5D2, COL6A1, CHUK, PTPRU, FOXN3, ZCCHC4, HOXA9, EMX2, SRCAP, MSRB3, MDM2,
MDGA1, LOC730183, AMOTL2, SAR1B, NUDT15, MTFR2, ARHGAP20, TMEM242, SLC2A12, TBPL1, QSER1, NUDT18, NOTCH2NLC, ZNF302, POLE4, PEPD, TMEM101, FAIM, CDK12, NFYC, CCDC174, WBP1L, TM9SF4, RCAN2, PEAK1,
HMG20A, ZSWIM7, UBE2QL1, TTC19, RWDD1, RPL38, PLD1, HES4, CWC25, RARG, KDM1A, MLEC, NDE1, STXBP3, SNRPD3, HOXC5, GUCD1, GARS1, CALM1, ZNF593, C1orf232, MTRFR, VAMP1, CYCS, ZNF233,
SPNS1, PPARGC1A, YJU2, MRPL48, EIF5, ANO8, ZNF773, LHX4, UBE3B, TPR, ODR4, MATR3, GTF2H3, EIF2B1, DCP1B, TOB2, RTTN, KBTBD7, ATF6, UBA1, SSNA1, NUP214, HS3ST3A1, COQ7, CCDC88A,
ANAPC2, ZNF585A, ADAMTS10, RSPH4A, ADAR, NOTCH2NLA, VPS29, RAD9B, MRPS35, EXOC2, CPPED1, ZSWIM9, TRIAP1, TOR1AIP1, MGAT1, LIG1, ECH1, FBXO27, DDX18, TTC1, ATF3, ZNF793, TNPO3, BLOC1S5, RPS19,
PRC1, MTHFR, GTF2B, CLCN6, TEFM, LYPD5, KDM3A, MUC1, GNAL, FOXJ3, EZH2, DPP9, AUNIP, RIN2, PRRC2B, H4C4, ALKBH3, WDPCP, MDH1, GPN3, FAM216A, DAGLB, ZNF624, WDR62, THAP8,
SLC1A3, RCC1, ZNF850, ZKSCAN3, TOMM20, PLD3, LNPEP, KCNK1, C19orf47, UBB, EDC3, CIC, S100A2, MRPS15, DHRS7B, TXN2, PPIL1, KLHL32, BAG6, ARNT, ALOXE3, ZNF181, PGS1, PSMC5, KCTD15,
FTSJ3, ZC3H6, PHF1, LMAN2, KNTC1, KLHL20, DELE1, TFPT, PRPF31, HEATR1, RBM8A, EFNA1, BHLHE40, PEX39, SUPT16H, SCARB1, RAP2A, SPRING1, RNFT2, MYL6, MIS12, DERL2, ATXN7L2, SSBP2, RPA2,
FBXO22, MVK, ZNF219, ZNF18, VMAC, SNRPE, OGT, NDUFA11, MRPL39, GPC6, THG1L, CLN3, ZFP82, NECAP2, NDUFA2, IK, SEC13, PPP4R3B, DHX40, SKIC2, NELFE, ZNF227, WASHC5, NSMCE2, MYO9B,
HAUS8, EXOSC8, TK1, RSPH3, ICE1, HIF1AN, C1orf21, ZNF425, ZNF398, TYSND1, SMC3, IQCH, AAGAB, WDR11, RNF187, TSLIG2, ZNF221, NOTCH2NLB, NOLC1, MARCHF8, DRC8, UBE2I, RAI14, METTL1, LTA4H,
GCHFR, EEF1AKMT3, SMG5, POLE3, CCDC107, C9orf43, SLC25A16, ITPKC, CRNKL1, CFAP61, AP2B1, WDR24, UNK, PDE4A, MICU1, KRT19, HMGN4, WTAP, SOD2, SMN2, SMN1, RSRP1, RAD18, NR4A3, CEP78,
TMEM168, GUK1, FUS, FANCD2, POLR2B, NOA1, COPS7A, CFAP418, ANKRD13C, SLC33A1, RELT, PRPF40A, COTL1, COG3, C19orf53, ARL6IP6, APTX, SLC16A6, RBSN, PRRG2, NOSIP, EIF2B3, ARSG, AARSD1, USP32,
NUDCD3, ZNF260, UBE2B, POLR3E, HCFC2, GLT8D2, CDKL3, AHCYL1, RAVER1, MAP4K1, EIF3K, ALG10, TMEM98, ANKRD18B, TOMM22, TATDN3, RAD52, NSL1, CCNL1, ZNF585B, RAD9A, NFE2L2, MAPRE2, ZNG1E, ZNG1C,
ETF1, RIMOC1, YTHDC1, TFCP2, RPS14, MCOLN1, CDC73, METTL9, GOSR2, FAM106B, ZBED3, PAIP2, NMNAT1, LZIC, FAM111A, KICS2, ZNF674, RRN3, RCOR3, ACOT9, TDRKH, PPP1R11, PLK5, NDST4, ABT1,
VPS13B, TIMM22, PPIL3, NIF3L1, RPLP0, FAT4, XTBD1, C2orf42, PDE8A, NADK2, CUL2, BASP1, SCN1B, TMEM167B, ZNF839, ZC3H11A, MIDEAS, LYPLA2, DPP8, COX5A, BLOC1S2, HSPA9, THAP6, SUPV3L1, DNAJC9,
COA6, CCNG2, ADGRG1, ZNF565, ZNF146, TVP23B, RANBP2, PRPSAP1, MRPL44, APPBP2, FAABTP, TACO1, RNF207, ARRB2, NRDC, DCLRE1B, AP4B1, SEC22B, PDE4DIP, CDC5L, AHNAK, ZNF345, ZFHX4, TBC1D19, OSBPL8,
DPH1, RPS4X, PPM1K, PINX1, NFX1, GNB2, DIAPH1, RNF43, NRL, MCM3, KRR1, DUS3L, DCAF11, NOP14, MBTPS2, MARCHF4, GRK4, DYRK1A, CCNT1, ZNF205, XPNPEP3, ST13, SKAP2, PIP4P1, NAGPA,
GMNN, CBR1, VPS52, TYK2, TBL1X, SNRPB, RPS18, NUP42, MIA3, ZNF576, SRSF7, SPG21, OSGEP, IRGQ, APEX1, SPRED1, RRP15, ARHGAP19, TPM3, STARD4, RRAS2, HSP90AB1, H4C2, GTPBP1, BRD7,
ODAD2, THUMPD1, RPS12, TRMT1, POLG, LZTR1, BFSP1, SH3KBP1, SF3B6, RPL5, LAMC1, GORAB, FAM228B, SRSF2, PDE7A, NUMBL, MFSD11, GDAP1, YJU2B, RAB11A, FAM227B, DTWD1, TADA1, SYCP2L, PRPSAP2,
MDN1, ARL1, AHI1, YARS1, XKR8, SMIM26, SF3B5, S100PBP, RPL26L1, FCHSD2, DBT, CYP51A1, PIP5KL1, NUBP1, SURF6, SEC23B, ZNF284, TCFL5, SRBD1, KLHL12, FITM2, FAF1, EPHB1, ACTBL2, TAGLN2,
SLC25A23, SCAND1, PPP4R3A, COX7A2, ACAD9, SPACA6, RASD2, PEMT, HLA-DQA1, FDXACB1, CFAP68, BMERB1, APEH, ZNF573, WDR53, CDC50A, THAP10, S100A13, PLA2G4C, LRRC49, FBXO45, DBP, CSTF1, CHTOP, C2CD5,
AURKA, MRPL21, MAN2A2, LBX1, IGHMBP2, CDIP1, THOC3, THADA, SWSAP1, SMPDL3A, KIF15, KIAA1143, ST7L, SLC35A4, PCNX2, NUP133, CAPZA1, APBB3, TANC2, PAK1IP1, KDM8, DYRK1B, CMTR1, C6orf52, ADAM15,
UFC1, RPP14, HTD2, UQCC6, WBP4, ELF1, SREK1, SMDT1, RRP12, IL11RA, FANCC, ABRACL, UBE2D3, GINS3, UQCRC2, SYS1, SNAPC5, RBM34, LMNA, STAM2, SPEF2, RTEL1, RALGAPB, PICALM, PHF8,
OTULIN, CMSS1, SRSF10, NUP107, MPI, LSG1, HNRNPD, FRAT1, CDIPT, C10orf88, B3GALNT2, UBOX5, SLC39A9, R3HCC1, PAK4, FASTKD5, ERH, COG2, CKS2, UBE2Z, THNSL1, RAB7B, ZSCAN25, RFX1, PPIH
